Compound: fosfestrol
Species: Homo sapiens
Database: DSigDB
Evidence: PubChem bioassay activity

Targets (1):
- ESR1 (estrogen receptor 1): Potency 0.015 uM; Potency 0.0849 uM; Ratio Potency (uM) 0.095112 uM
